developmental and epileptic encephalopathy 88
Mus musculus, Alliance of Genome Resources disease annotations

A developmental and epileptic encephalopathy that has material basis in homozygous or compound heterozygous mutation in the MDH1 gene on chromosome 2p15.

Identifier: DOID:0112222
Synonyms: DEE88; early infantile epileptic encephalopathy 88; EIEE88
Parent terms: is a early infantile epileptic encephalopathy; is a autosomal recessive disease; is a developmental and epileptic encephalopathy
Evidence codes: IEA electronic annotation

Associated genes (1):
- Mdh1 (malate dehydrogenase 1, NAD (soluble)): implicated via orthology, IEA based on MDH1 (Hsa)
